Organism: Mus musculus
Source: miEAA, NPInter mature

microRNAs (5):
mmu-miR-1192 mmu-miR-199a-5p mmu-miR-199b-5p mmu-miR-340-5p mmu-miR-495-3p

microRNA set: NONMMUG015542
